MAML1-RBP-Jkappa- ICN1 complex
Mus musculus, Gene Ontology annotations

A protein complex that consists of the intracellular domain of Notch1 (ICN1), the DNA-binding transcription factor RBP-Jkappa, and the transcriptional coactivator Mastermind-like-1 (MAML1); the complex is involved in transcriptional activation in response to Notch-mediated signaling.

Identifier: GO:0002193
Synonyms: MAML1-CSL-ICN1; MAML1-CSL-Notch1 complex; MAML1-RBP-Jkappa-Notch1 complex
Parent terms: is a protein-containing complex
Aspect: cellular component
Evidence codes: IBA biological aspect of ancestor; IEA electronic annotation; ISO sequence orthology

Genes annotated directly (3):
- Rbpj (recombination signal binding protein for immunoglobulin kappa J region): part of, IBA; IEA; ISO
- Notch1 (notch 1): part of, IEA; ISO
- Maml1 (mastermind like transcriptional coactivator 1): part of, IEA; ISO
